F10 (coagulation factor X)
Homo sapiens, GTRD 20.06

Method: at least one ChIP-seq meta-cluster of the factor in the promoter, -1000 to +100 bp from the transcription start site

Bound genes (316):
USP30, SGMS1, COL3A1, SSBP2, SCHIP1, ZNF821, RNF150, CENPA, PDGFC, GRIA1, ADAT2, RNVU1-15, ATXN7L3B, CXCR4, PHLDB2, FBXO11, KCTD6, INTS5, ENSG00000259424, LYSMD3, LINC01603, JPX, FHOD3, DKK2, PPP1CB,
SLC29A1, MLEC, EDEM2, FRMD4B, CXXC4, ATP2C1, AC104187.1, IST1, ENSG00000236172, TRAM1, AKAP2, Y_RNA, PRSS12, VPS41, AGFG1, TIAM2, RGS12, GNAL, AC099541.1, RBPMS, LACTB2-AS1, GPX8, ASF1A, RBMS3-AS3, TMEM71,
NABP1, GBA1, AC074044.1, RHOBTB3, ENSG00000250222, TTC7B-AS1, LINC01069, BMPR1B, SH3BGRL, ENSG00000229345, NRBP1, CDK5RAP1, PLAAT1, CTNND2, PTPRZ1, RPL21P112, PCDH10-DT, TCAIM, QKI, KCND3-AS1, ENSG00000274430, ARHGEF12, ANKRD28, MIR302C, SLF1,
SPART, OLA1, YWHAE, RNU7-27P, ZNF579, RNU4-91P, PDE4B, TRAPPC9, ENSG00000272250, NAMPT, ENSG00000267146, SLC17A6-DT, TRDMT1, ENSG00000236751, ENSG00000270419, COX6A1, ZC3H6, C2orf42, ENSG00000256861, CDK6, RGMB, CCN2, MIR302A, USP44, PKIB,
COMMD2, ITGB8, ILF2, SETBP1, NEDD4L, THAP10, TIA1, AC026780.2, AC073311.1, DHX16, EGLN3, NFXL1, DNAJB4, VTRNA1-3, GTF3C3, GRM3, MIR99AHG, AAR2, RPL31P24, CRACD, ENSG00000258457, ENSG00000253535, MIR3681HG, FAM120B, DHX32,
ENSG00000279237, EML1, ARHGAP5, MTERF4, CSRNP3, MIR1538, DIPK1B, ENSG00000275198, GLUL, MIR302CHG, TRPC6P9, LARP7, TXLNB, LOC102724479, DUSP4, PLCH1, ZNF280D, KCTD1, ENSG00000279692, LOC124906551, AL117336.1, RNU5B-1, PPP3R1, RBMS1, ENSG00000144455,
TCIM, RBBP5, MAP2, KIAA0232, TCF12, EPHA4, SPATA13, AKT1, FGF2, AC084018.2, NR2F6, CYFIP2, ENSG00000264029, GABBR1, MAP1B, MDGA2, ENSG00000230434, MYO6, APELA, MYO1B, ELOVL6, UBE2Z, DTHD1, LOC124900516, SEMG1,
ENSG00000234177, DARS1-AS1, NCAM1-AS2, LINC01852, RNU11, KLHL4, CREB3L2, NR2F1, LRRC49, GPA33, INTS2, SMARCA2, AASS, UBE2E3, LOC100506235, GSTA4, ACACA, ENSG00000275905, GTPBP8, H2AC25, SLC44A1, LINC02280, AL360012.1, KANSL3, RAPGEF2,
AFP, ADGRA2, SYNCRIP, NRCAM, TENM3, MMP10, PARD3, CCN1, IGF1R, TAPT1, ENSG00000259132, LOC124904890, CAPS2, AC010745.2, ZNF518A, ENSG00000237892, CDH2, CSTPP1, STK36, C12orf57, MOV10, SALL2, AJ009632.2, VSTM2L, NFAT5,
POU3F2, VPS33A, LRRN1, RNU6-263P, ACTR1B, ENSG00000236153, ENSG00000234207, ANKRD40, LOC101927377, ZNF57, TENM2, PGAM1P5, NEFM, SRFBP1, KLHL32, PHIP, ENSG00000253660, EYA1, MPDZ, TMEM230, JMJD1C, ZNF341, DMD, TNFRSF10B, ANKRD6,
MAML2, MARCKS, DIAPH1, LEF1-AS1, ZFHX3, ENSG00000230695, OGT, SLC10A2, UACA, INSYN2B, SDC2, DLD, C10orf67, SEPHS1, CP, LTBP1, ENSG00000228036, TNKS, LINC02730, PKN2, B4GALT4, HMGN5, ENSG00000229204, HMGCS1, MIR302D,
AGAP1, MAP4K3, MTF2, DPH6-DT, NCAM2, ABCC9, EHBP1, NCAM1, TLR3, AJUBA, SOX5, RNU1-23P, NRM, PEX3, AKAP10, STAT1, SPHK1, CACNB2, LRBA, ARHGAP24, ZW10, ENSG00000245552, PBX3, ENSG00000276784, STARD4,
RBM28, PRTG, THG1L, AC079834.2, ENSG00000242729, CDK12, ENSG00000250984, ATP6V0A1, SMARCD2, MEF2A, RNU7-1, STAT3, NEDD9, ENSG00000223508, APPL2, NBN
